malonyl-CoA catabolic process
Macaca mulatta, Gene Ontology annotations

The chemical reactions and pathways resulting in the breakdown of malonyl-CoA, the S-malonyl derivative of coenzyme A.

Identifier: GO:2001294
Synonyms: malonyl-CoA breakdown; malonyl-CoA catabolism; malonyl-CoA degradation
Parent terms: is a sulfur compound catabolic process; is a purine-containing compound catabolic process; is a nucleoside phosphate catabolic process; is a malonyl-CoA metabolic process
Aspect: biological process
Evidence codes: IEA electronic annotation

Genes annotated directly (1):
- NUDT7 (nudix hydrolase 7): involved in, IEA
